# protein localization to nucleoplasm

Organism: Canis lupus familiaris
Source: Gene Ontology annotations
Aspect: biological process
Evidence codes: IEA electronic annotation

A process in which a protein is transported to, or maintained in, a location within the nucleoplasm.

Genes annotated directly (2):
- FYRD1 (FYRN and FYRC domains INO80 complex interactor 1): involved in, IEA
- NOP53 (NOP53 ribosome biogenesis factor): involved in, IEA

Further genes annotated to more specific terms (1):
WRAP53

Identifier: GO:1990173
Synonyms: protein localisation to nucleoplasm
Parent terms: is a protein localization to nucleus
Child terms with annotated genes: protein localization to nuclear body (1)
